Disease: immunodeficiency 132B
Species: Homo sapiens
Database: Rat Genome Database disease ontology annotations
Description: A primary immunodeficiency disease that is characterized by recurrent upper and lower respiratory infections caused by various pathogens beginning in childhood, B-cell lymphoid hyperplasia, and dysregulation of T-cell subsets and function and that has material basis in heterozygous loss-of-function mutation in the TRAF3 gene on chromosome 14q32.
Identifier: DOID:0061097
Synonyms: IMD132B
Parent terms: is a autosomal dominant disease; is a primary immunodeficiency disease
Evidence codes: IAGP association of genotype and phenotype

Genes annotated directly (1):
- TRAF3 (TNF receptor associated factor 3): IAGP from ClinVar; IAGP from OMIM; IAGP from ClinVar PMID:28492532
